microRNA set: NONO
Species: Homo sapiens
Database: miEAA, miRTarBase mature

microRNAs (70):
- hsa-miR-6516-5p
- hsa-miR-296-3p
- hsa-miR-4692
- hsa-miR-6499-3p
- hsa-miR-3117-3p
- hsa-miR-1827
- hsa-miR-664a-5p
- hsa-miR-7515
- hsa-miR-4685-5p
- hsa-miR-5003-3p
- hsa-miR-4438
- hsa-miR-8086
- hsa-miR-3612
- hsa-miR-6755-5p
- hsa-miR-1910-3p
- hsa-miR-6069
- hsa-miR-5186
- hsa-miR-4537
- hsa-miR-148a-3p
- hsa-miR-3132
- hsa-miR-197-5p
- hsa-miR-4650-3p
- hsa-miR-6511a-5p
- hsa-miR-8060
- hsa-miR-124-3p
- hsa-miR-3675-5p
- hsa-miR-6504-5p
- hsa-miR-1301-3p
- hsa-miR-7161-3p
- hsa-miR-3179
- hsa-miR-554
- hsa-miR-1248
- hsa-miR-7151-3p
- hsa-miR-650
- hsa-miR-30c-2-3p
- hsa-miR-7113-5p
- hsa-miR-3180-5p
- hsa-miR-1197
- hsa-miR-17-5p
- hsa-miR-615-3p
- hsa-miR-1207-5p
- hsa-miR-193b-3p
- hsa-miR-4794
- hsa-miR-8076
- hsa-miR-3064-5p
- hsa-miR-940
- hsa-miR-92b-3p
- hsa-miR-4514
- hsa-miR-1277-5p
- hsa-miR-4756-3p
- hsa-miR-6893-5p
- hsa-miR-148b-3p
- hsa-miR-6881-5p
- hsa-miR-744-5p
- hsa-miR-1237-3p
- hsa-miR-6868-3p
- hsa-miR-6837-5p
- hsa-miR-1247-3p
- hsa-miR-6864-5p
- hsa-miR-455-3p
- hsa-miR-3936
- hsa-miR-4252
- hsa-miR-6890-5p
- hsa-miR-93-5p
- hsa-miR-505-5p
- hsa-miR-484
- hsa-miR-5694
- hsa-miR-149-5p
- hsa-miR-6808-5p
- hsa-miR-4763-3p
